crohn's disease
Homo sapiens, Harmonizome dataset DISEASES Experimental Gene-Disease Association Evidence Scores

An intestinal disease that involves inflammation located_in intestine. (Human Disease Ontology, DOID_8778)

Set type: disease
Association: gene-disease associations by integrating evidence from experimental studies
Measurement: genetic association by data aggregation from genome-wide association and other genetic association studies

Genes (249):
HLA-DQA1, RNF186, NKX2-3, FCGR2A, IKZF3, CARD9, INAVA, IFNG, ZMIZ1, SNX20, HLA-C, CCL7, DLD, ZGPAT, TNFAIP3, IL27, GPR35, MUC19, RNASET2, SMAD3, CDC37, WNT4, NR5A2, NXPE1, AMZ1,
GNA12, KSR1, UBE2L3, CUX2, SP140, PRM1, IFNGR2, ZNF300, RORC, PPM1G, ADCY3, TSPAN14, PARK7, FUT2, TNFSF15, STAT3, RSBN1, FEN1, AMT, FOSL2, SLC7A10, IKZF1, THEMIS, GPR65, UBAC2,
IL10, GPR183, THADA, MTMR3, HORMAD2, IRF5, TRAF3IP2, CD40, EPO, PLCL1, LACC1, SCAMP3, BLTP1, IL12B, DENND1B, INTS11, TUBD1, CD6, ZNF831, ATG16L1, MST1, TYK2, CEP43, IL18RAP, BANK1,
TNFRSF14, CPEB4, TMBIM1, ANKRD55, NFKB1, PNKD, MAMSTR, KPNA7, KIF21B, TAGAP, NOTCH2, TMEM258, CLN3, STAT4, RPS6KA4, GCKR, MAP3K8, RIT1, FCAR, CRTC3, ERAP2, ZNF365, BACH2, PRDM1, PPP5C,
RAD51B, IRGM, FIBP, LSP1, LRRK2, HINT1, RSPO3, AKAP11, ITGAL, TMEM174, PRDX5, TM9SF4, LPXN, C10orf55, PLAU, DNMT3A, CDKAL1, ITLN1, CTIF, ICOSLG, DNMT3B, EMSY, PRKCB, SLC39A11, PTGIR,
CUL2, NDFIP1, TNFSF8, ACSL6, IL2RA, BSN, JAK2, GIPC2, CYLD, AUH, JAZF1, RASGRP1, ZPBP2, SPMIP7, CD226, SBNO2, PER3, CXCR5, TMEM17, IPMK, HDAC7, SLC43A3, ELF1, TEX9, APEH,
WNT2, C1orf141, OSGIN2, DAP, DUSP16, MAML2, PTPN22, SFMBT1, HOXA13, PHACTR2, TMEM135, SLAIN2, SBSPON, CEP72, RGS14, SLCO6A1, HLA-DQA2, NKD1, SPRED2, SLC35D1, PTGER3, FAP, EIF6, CXCL5, EP300,
HHEX, RGS18, PTPN2, SKAP2, ZFP90, LSM4, PTPN1, P4HA2, CARINH, PHOX2B, PTMAP5, TNFSF18, SLC22A4, PSMB10, TCTA, IL3, NOTCH4, NICN1, LYRM4, RHOA, FCHSD2, NELL1, BCAS3, POU5F1, TNFRSF6B,
CSF2, SLC36A4, NOD2, SLC22A23, TXNL4A, GRK5, USP4, DAG1, F11, PTGER4, UTS2, IL23R, MRPS22, YWHAZ, IRF1, CCL2, LINC02914, EDN3, ACBD3, PUS10, GSDMB, SORCS2, AIF1, UST, DNAI4,
CDC42SE2, PCDH9, BATF, CARD8, TMEM47, CLK3, RAPGEF6, IQCB1, MIER1, CCNY, TET2, NEDD4L, FOXP2, ARID3B, DNAJC13, CAVIN1, ADARB2, GRP, BCKDHB, FAM234B, ADAMTS20, RUNX3, TRIM27, CIBAR2
